# Canonical Wnt signaling pathway

Organism: Mus musculus
Source: NCI-Nature Pathway Interaction Database, Enrichment Map gene sets
Note: members projected from human orthologs

Genes (20):
- Apc (APC, WNT signaling pathway regulator)
- Axin1 (axin 1)
- Cav1 (caveolin 1, caveolae protein)
- Csnk1g1 (casein kinase 1, gamma 1)
- Ctnnb1 (catenin beta 1)
- Cul3 (cullin 3)
- Dvl1 (dishevelled segment polarity protein 1)
- Dvl2 (dishevelled segment polarity protein 2)
- Dvl3 (dishevelled segment polarity protein 3)
- Fzd5 (frizzled class receptor 5)
- Gsk3a (glycogen synthase kinase 3 alpha)
- Gsk3b (glycogen synthase kinase 3 beta)
- Klhl12 (kelch-like 12)
- Lrp6 (low density lipoprotein receptor-related protein 6)
- Nkd2 (naked cuticle 2)
- Pi4k2a (phosphatidylinositol 4-kinase type 2 alpha)
- Pip5k1b (phosphatidylinositol-4-phosphate 5-kinase, type 1 beta)
- Ppp2r5a (protein phosphatase 2, regulatory subunit B', alpha)
- Ranbp3 (RAN binding protein 3)
- Wnt3a (WNT family member 3A)
